# IL-1 Signaling Pathway

Organism: Mus musculus
Source: miEAA, miRPathDB WikiPathways mature

microRNAs (8):
mmu-miR-143-3p mmu-miR-106a-5p mmu-miR-125a-5p mmu-miR-146a-5p mmu-miR-5134-5p mmu-miR-155-5p mmu-miR-146a-3p mmu-miR-149-5p
